Organism: Homo sapiens
Source: Rat Genome Database disease ontology annotations
Evidence codes: IAGP association of genotype and phenotype

Genes annotated directly (1):
- MSL2 (MSL complex subunit 2): IAGP from ClinVar; IAGP from OMIM; IAGP from ClinVar PMID:25741868

Disease: Karayol-Borroto-Haghshenas Neurodevelopmental Syndrome
A disease characterized by developmental delay and impaired intellectual development with a high prevalence of motor disease, dysmorphisms, and psychiatric conditions, including autism spectrum disorder, caused by heterozygous mutation in the MSL2 gene on chromosome 3q22.
Identifier: DOID:9009190
Synonyms: KBHS
Parent terms: is a Neurodevelopmental Disorders
